Structure: thymus (part 5 of 5)
Species: Mus musculus
Database: Alliance of Genome Resources curated wild-type expression
Identifier: EMAPA:18768
Parent terms: is a hemolymphoid system gland; part of hemolymphoid system; part of immune system
Child terms with annotated genes: thymus medullary core (116); thymus thin fibrous capsule (6); thymus cortex (82); thymus epithelium (21); thymus trabecula (1); thymus lymphoid tissue (1); thymus blood vessel (2)
Aspect: anatomical structure

Genes expressed here, continued:
- Slc1a2: (TS28, RT-PCR)
- Slc1a4: (TS28, RT-PCR) PMID:15631009
- Slc23a3: (TS28, RT-PCR)
- Slc24a4 (solute carrier family 24 (sodium/potassium/calcium exchanger), member 4): (TS28, knock-in reporter) PMID:24194600
- Slc25a21: (TS28, RT-PCR) PMID:19825180
- Slc25a25: (TS28, knock-in reporter) PMID:24194600
- Slc25a28: (TS28, northern) PMID:16511496
- Slc25a3: (TS28, knock-in reporter) PMID:24194600
- Slc25a35: (TS28, knock-in reporter) PMID:24194600
- Slc25a37 (solute carrier family 25, member 37): (TS28, northern) PMID:16511496
- Slc26a2: (TS28, RT-PCR)
- Slc2a1: (TS28, RT-PCR)
- Slc2a2: (TS28, knock-in reporter) PMID:24194600
- Slc2a3: (TS28, RT-PCR)
- Slc2a4: (TS28, RT-PCR)
- Slc35b4: (TS28, knock-in reporter) PMID:24194600
- Slc39a5: (TS28, knock-in reporter) PMID:24194600
- Slc39a7: (TS28, knock-in reporter) PMID:24194600; (TS28, RT-PCR) PMID:15112104
- Slc39a8: (TS27, RT-PCR) PMID:22563477
- Slc3a2: (TS28, northern) PMID:21711689
- Slc40a1: (TS28, RT-PCR); (TS28, knock-in reporter); 1 more
- Slc46a2: (TS27, northern) PMID:10706709; (TS27, knock-in reporter) PMID:18684012; 3 more
- Slc46a3: (TS28, knock-in reporter) PMID:24194600
- Slc50a1: (TS28, knock-in reporter) PMID:24194600
- Slc61a1: (TS28, RT-PCR) PMID:27272503
- Slc6a11 (solute carrier family 6 (neurotransmitter transporter, GABA), member 11): (TS28, RT-PCR)
- Slc6a13: (TS28, RT-PCR)
- Slc6a9: (TS28, RT-PCR); (TS28, knock-in reporter)
- Slc75a1: (TS28, knock-in reporter) PMID:24194600
- Slc7a1: (TS28, RT-PCR) PMID:9334265
- Slc7a2 (solute carrier family 7 (cationic amino acid transporter, y+ system), member 2): (TS28, RT-PCR) PMID:9334265
- Slc7a8: (TS28, RT-PCR); (TS28, knock-in reporter)
- Slc9a4: (TS28, knock-in reporter) PMID:24194600
- Slc9a6: (TS28, knock-in reporter); (TS28, RT-PCR)
- Slco5a1: (TS28, RT-PCR) PMID:19043588
- Slitrk5: (TS28, northern) PMID:14550773
- Slitrk6: (TS28, northern) PMID:14550773
- Slk: (TS28, northern) PMID:8346215
- Slx9: (TS28, RT-PCR) PMID:12466854
- Smad1: (TS28, RT-PCR) PMID:9566949
- Smad2: (TS28, RT-PCR) PMID:9566949
- Smad4: (TS28, northern) PMID:9420335
- Smarca4: (TS26, RNA in situ) PMID:11604513; (TS24, RNA in situ) PMID:11604513; 2 more
- Smarcad1 (SNF2 related chromatin remodeling ATPase with DExD box 1): (TS26, knock-in reporter) PMID:1489724; (TS26, RNA in situ) PMID:1489724
- Smarcc1: (TS24, RNA in situ) PMID:11604513; (TS26, RNA in situ) PMID:11604513; 2 more
- Smarcd2: (TS28, knock-in reporter) PMID:24194600
- Smc2: (TS28, RT-PCR)
- Smim11: (TS28, knock-in reporter) PMID:24194600; (TS28, RT-PCR) PMID:12466854
- Smim40 (small integral membrane protein 40): (TS28, RT-PCR) PMID:15112104
- Smn1: (TS28, RT-PCR) PMID:9434164
- Smo: (TS28, RT-PCR) PMID:10981962
- Smoc2: (TS28, knock-in reporter) PMID:24194600
- Smurf1: (TS28, knock-in reporter) PMID:24194600
- Smyd2 (SET and MYND domain containing 2): (TS28, northern) PMID:16805913
- Smyd3: (TS28, northern) PMID:16805913
- Snai2: (TS28, knock-in reporter) PMID:24194600
- Snai3: (TS28, northern) PMID:10606664
- Snap91: (TS28, western) PMID:25552701
- Snapin: (TS28, knock-in reporter) PMID:24194600
- Sncg: (TS28, RT-PCR) PMID:18424589
- Snrk: (TS28, RT-PCR) PMID:12234663
- Snrpa1: (TS28, northern) PMID:12036604
- Snx15: (TS28, knock-in reporter) PMID:24194600
- Snx18 (sorting nexin 18): (TS28, knock-in reporter) PMID:24194600
- Snx27 (sorting nexin family member 27): (TS28, knock-in reporter) PMID:24194600
- Snx3: (TS28, knock-in reporter) PMID:24194600
- Sobp: (TS28, RT-PCR) PMID:18579736
- Socs1: (TS28, knock-in reporter) PMID:24194600
- Sod1: (TS26, immunohistochemistry) PMID:18716442; (TS24, immunohistochemistry) PMID:18716442; 4 more
- Sod2: (TS24, RNA in situ) PMID:21710439; (TS25, RNA in situ) PMID:21710439; 4 more
- Sod3: (TS24, RNA in situ) PMID:21156216
- Son: (TS28, northern) PMID:9185665; (TS28, RT-PCR) PMID:12466854
- Sorcs1: (TS26, RNA in situ) PMID:18315530
- Sorl1: (TS28, knock-in reporter) PMID:24194600; (TS24, RNA in situ) PMID:9510025
- Sort1: (TS28, knock-in reporter) PMID:24194600
- Sos1: (TS28, northern) PMID:1631150
- Sos2: (TS28, northern) PMID:1631150
- Sostdc1: (TS28, RT-PCR) PMID:12617826
- Sox10 (SRY (sex determining region Y)-box 10): (TS27, RNA in situ) PMID:20932939; (TS28, RNA in situ) PMID:20932939
- Sox11: (TS26, RNA in situ) PMID:18403418
- Sox12: (TS26, RNA in situ) PMID:18403418
- Sox14: (TS28, RT-PCR)
- Sox15: (TS28, RT-PCR)
- Sox18 (SRY (sex determining region Y)-box 18): (TS28, RNA in situ) PMID:20932939; (TS28, knock-in reporter) PMID:24194600; 1 more
- Sox2: (TS27, RNA in situ) PMID:20932939; (TS28, RT-PCR) PMID:19767420; 1 more
- Sox2ot: (TS28, RT-PCR) PMID:19767420
- Sox3: (TS26, RNA in situ) PMID:16167084
- Sox4: (TS28, RT-PCR); (TS26, RNA in situ) PMID:18403418; 1 more
- Sox4os: (TS28, RT-PCR) PMID:26802803
- Sox5: (TS28, RT-PCR) PMID:25101494
- Sox6: (TS28, RNA in situ) PMID:20932939; (TS27, RNA in situ) PMID:20932939; 1 more
- Sox7: (TS28, RNA in situ) PMID:20932939; (TS28, RT-PCR); 2 more
- Sox8: (TS28, RT-PCR)
- Sox9: (TS27, RNA in situ) PMID:20932939; (TS28, RT-PCR); 1 more
- Sp5: (TS28, knock-in reporter) PMID:24194600
- Spa17: (TS28, RT-PCR) PMID:11415432
- Spag5: (TS24, RNA in situ) PMID:23351521
- Sparc: (TS28, northern) PMID:3384223
- Spast: (TS28, knock-in reporter) PMID:24194600
- Spata2: (TS28, RT-PCR) PMID:36640323
- Spata24: (TS28, northern) PMID:19515240
- Spata6 (spermatogenesis associated 6): (TS28, northern) PMID:12771232; (TS28, knock-in reporter) PMID:24194600; 1 more
- Spatc1l: (TS28, RT-PCR) PMID:12466854
- Spef1: (TS28, knock-in reporter) PMID:24194600
- Spen: (TS27, RNA in situ) PMID:16033648
- Spi1: (TS28, RT-PCR) PMID:20932939; (TS28, knock-in reporter) PMID:24194600
- Spic (Spi-C transcription factor (Spi-1/PU.1 related)): (TS28, RT-PCR) PMID:20932939; (TS27, RNA in situ) PMID:20932939
- Spin1: (TS28, knock-in reporter) PMID:24194600
- Spink8: (TS28, RT-PCR) PMID:19164599
- Spint1: (TS28, RT-PCR) PMID:20152175
- Spint2: (TS28, RT-PCR) PMID:20152175
- Spmip6: (TS28, RT-PCR) PMID:19213785
- Spo11: (TS28, RT-PCR) PMID:10534401; (TS28, RT-PCR) PMID:10534402
- Spp1: (TS28, knock-in reporter) PMID:24194600
- Sprr1b: (TS28, knock-in reporter) PMID:24194600
- Sprr3: (TS28, knock-in reporter) PMID:24194600
- Sqle: (TS28, RT-PCR)
- Sqstm1: (TS28, RT-PCR)
- Srcin1: (TS28, knock-in reporter) PMID:24194600
- Srd5a3: (TS28, knock-in reporter) PMID:24194600
- Srp9: (TS28, knock-in reporter) PMID:24194600
- Srsf1: (TS27, RNA in situ) PMID:16033648
- Srsf11 (serine and arginine-rich splicing factor 11): (TS28, knock-in reporter) PMID:24194600
- Srsf2: (TS27, RNA in situ) PMID:16033648
- Ssbp2: (TS28, knock-in reporter) PMID:24194600
- Ssc5d: (TS28, RT-PCR) PMID:21217009
- Ssh1: (TS28, northern) PMID:14531860
- Ssh2: (TS28, northern) PMID:14531860
- Ssh3: (TS28, northern) PMID:14531860
- Ssrp1: (TS27, RNA in situ) PMID:20932939; (TS28, RNA in situ) PMID:20932939
- Sst: (TS28, immunohistochemistry) PMID:12115637; (TS24, immunohistochemistry) PMID:12115637; 2 more
- Sstr2: (TS28, RT-PCR) PMID:12115637; (TS28, RT-PCR); 2 more
- Sstr3: (TS28, RT-PCR)
- St14: (TS28, RT-PCR) PMID:20152175
- St3gal1: (TS28, northern) PMID:9184827; (TS28, RT-PCR) PMID:10381338; 1 more
- St3gal2: (TS27, northern) PMID:9184827; (TS28, northern) PMID:9184827; 1 more
- St3gal3: (TS27, northern) PMID:9184827; (TS28, northern) PMID:9184827; 1 more
- St3gal4: (TS27, northern) PMID:9184827; (TS28, RT-PCR) PMID:10381338; 1 more
- St6gal1: (TS28, RT-PCR) PMID:10381338
- St6galnac2: (TS28, RT-PCR) PMID:10381338
- St6galnac3: (TS28, RT-PCR) PMID:10207017
- St6galnac4: (TS28, RT-PCR) PMID:10381338; (TS28, northern) PMID:10207017
- St8sia1: (TS28, RT-PCR) PMID:10381338
- St8sia4 (ST8 alpha-N-acetyl-neuraminide alpha-2,8-sialyltransferase 4): (TS28, RT-PCR) PMID:10381338
- Stac: (TS28, RT-PCR) PMID:23818578
- Stard10: (TS28, knock-in reporter) PMID:24194600
- Stat1: (TS28, RT-PCR)
- Stat3: (TS28, RT-PCR)
- Stat5a: (TS28, RT-PCR)
- Stat5b: (TS28, RT-PCR)
- Stc1: (TS28, northern) PMID:9794484; (TS25, northern) PMID:11146507; 2 more
- Stil: (TS28, northern) PMID:1922059
- Stim1: (TS28, knock-in reporter) PMID:18488020
- Stk16: (TS28, northern) PMID:9817935
- Stk17b: (TS27, RNA in situ) PMID:16517594; (TS28, RNA in situ) PMID:16517594; 1 more
- Stk38: (TS28, knock-in reporter) PMID:24194600
- Stk40: (TS26, western) PMID:27899448
- Stox2: (TS28, knock-in reporter) PMID:24194600
- Strn3: (TS28, knock-in reporter) PMID:24194600
- Strn4: (TS28, knock-in reporter) PMID:24194600
- Stx16: (TS28, knock-in reporter) PMID:24194600
- Stx18: (TS28, knock-in reporter) PMID:24194600
- Stx19: (TS28, knock-in reporter) PMID:24194600
- Stx3: (TS28, knock-in reporter) PMID:24194600
- Stxbp1: (TS28, knock-in reporter) PMID:24194600
- Suco: (TS28, northern) PMID:20440000
- Sugt1: (TS28, knock-in reporter) PMID:24194600
- Sult2a1: (TS28, RT-PCR) PMID:12639899
- Sult2b1 (sulfotransferase family, cytosolic, 2B, member 1): (TS28, RT-PCR) PMID:12639899
- Sumo3: (TS28, RT-PCR) PMID:12466854
- Sun2: (TS28, knock-in reporter) PMID:24194600
- Supv3l1: (TS28, knock-in reporter) PMID:19937380; (TS28, western) PMID:19937380
- Suv39h1: (TS28, northern) PMID:11094092
- Suv39h2: (TS28, northern) PMID:11094092
- Syn3: (TS28, knock-in reporter) PMID:24194600
- Syncrip: (TS27, RNA in situ) PMID:16033648
- Syne1: (TS28, RT-PCR) PMID:22826121
- Syne2 (spectrin repeat containing, nuclear envelope 2): (TS28, RT-PCR) PMID:22826121
- Syne3: (TS28, knock-in reporter) PMID:24194600; (TS28, RT-PCR) PMID:22826121
- Syne4: (TS28, RT-PCR) PMID:22826121
- Syngr1: (TS28, RNA in situ) PMID:9760194; (TS25, RNA in situ) PMID:9760194
- Synj1: (TS28, RT-PCR) PMID:12466854
- Synm (synemin, intermediate filament protein): (TS28, knock-in reporter) PMID:24194600
- Tab2 (TGF-beta activated kinase 1/MAP3K7 binding protein 2): (TS28, northern) PMID:12433684
- Tac2: (TS28, RT-PCR)
- Tac4: (TS28, RT-PCR) PMID:12383518
- Tacc1: (TS24, immunohistochemistry) PMID:16496324
- Tacc2 (transforming, acidic coiled-coil containing protein 2): (TS28, northern) PMID:11847113
- Tacc3 (transforming, acidic coiled-coil containing protein 3): (TS26, RNA in situ) PMID:11847113; (TS28, northern) PMID:11847113; 2 more
- Taf1: (TS28, RT-PCR) PMID:22842574
- Taf15: (TS28, western) PMID:11422378
- Taf4 (TATA-box binding protein associated factor 4): (TS27, RNA in situ) PMID:11570813
- Tagln2: (TS28, northern) PMID:12049783
- Tank (TRAF family member-associated Nf-kappa B activator): (TS28, RT-PCR)
- Tapbp (TAP binding protein): (TS28, RT-PCR) PMID:15112104
- Tas2r138 (taste receptor, type 2, member 138): (TS28, knock-in reporter) PMID:24194600
- Tatdn2: (TS28, knock-in reporter) PMID:24194600
- Tbata: (TS25, RNA in situ) PMID:19918778; (TS28, northern) PMID:11196687; 5 more
- Tbc1d1: (TS28, knock-in reporter) PMID:24194600
- Tbc1d15 (TBC1 domain family, member 15): (TS28, northern) PMID:10714688
- Tbc1d4: (TS28, knock-in reporter) PMID:24194600
- Tbcb: (TS28, northern) PMID:17217416
- Tbck: (TS28, knock-in reporter) PMID:24194600
- Tbx21: (TS24, RNA in situ) PMID:12128215
- Tbxa2r: (TS28, RT-PCR)
- Tcf7: (TS26, RT-PCR) PMID:14512296
- Tcf7l2: (TS28, RNA in situ) PMID:20932939; (TS24, northern) PMID:9784592; 1 more
- Tcirg1 (T cell, immune regulator 1, ATPase, H+ transporting, lysosomal V0 protein A3): (TS28, northern) PMID:11393791
- Tcl1: (TS26, RT-PCR) PMID:9285687; (TS28, RT-PCR) PMID:9285687
- Tcp1: (TS28, northern) PMID:1383093
- Tcra: (TS25, RT-PCR) PMID:2052354; (TS24, RT-PCR) PMID:2052354; 3 more
- Tcra-V1: (TS28, RT-PCR) PMID:8692847
- Tcra-V14 (T cell receptor alpha, variable 14): (TS28, RT-PCR) PMID:8692847
- Tcrd: (TS25, RT-PCR) PMID:2052354; (TS28, RT-PCR) PMID:2052354; 3 more
- Tdg: (TS26, RNA in situ) PMID:9794235
- Tdrd12: (TS28, northern) PMID:12787504
- Tdrp: (TS28, knock-in reporter) PMID:24194600
- Tead2: (TS28, northern) PMID:9502435
- Tead3: (TS28, northern) PMID:9502435; (TS28, northern) PMID:8920920
- Tead4: (TS28, northern) PMID:8920920
- Tec: (TS26, RNA in situ) PMID:9419413
- Tek: (TS28, northern) PMID:8395828; (TS28, northern) PMID:1282811
- Tent4a: (TS28, knock-in reporter) PMID:24194600
- Tert: (TS27, RNase protection) PMID:9582020; (TS28, RT-PCR) PMID:9724727; 5 more
- Tespa1: (TS28, knock-in reporter) PMID:24194600
- Tet1: (TS28, RT-PCR) PMID:20639862
- Tet2: (TS28, RT-PCR) PMID:20639862
- Tet3: (TS28, RT-PCR) PMID:20639862
- Tex2: (TS28, knock-in reporter) PMID:24194600
- Tfam: (TS27, RNA in situ) PMID:20932939; (TS28, RNA in situ) PMID:20932939
- Tfap2a: (TS28, RNase protection) PMID:1989904; (TS28, RT-PCR) PMID:20932939; 2 more
- Tfap2b: (TS28, RT-PCR) PMID:7555706
- Tfap4: (TS28, northern) PMID:16924111; (TS28, western) PMID:16924111
- Tfb2m: (TS28, RT-PCR)
- Tfcp2 (transcription factor CP2): (TS28, western) PMID:8157699; (TS28, RT-PCR) PMID:8157699
- Tfdp1: (TS24, RNA in situ) PMID:9000141; (TS26, RNA in situ) PMID:9376316; 1 more
- Tff2: (TS28, RT-PCR) PMID:12466854
- Tff3: (TS28, RT-PCR) PMID:17599412; (TS28, RT-PCR) PMID:12466854; 3 more
- Tgfb1: (TS24, immunohistochemistry) PMID:9724050; (TS27, RT-PCR) PMID:8138038; 1 more
- Tgfb1i1: (TS28, RNA in situ) PMID:20932939; (TS27, RNA in situ) PMID:20932939
- Tgfbi: (TS24, RNA in situ) PMID:10913330
- Tgfbr1: (TS28, knock-in reporter); (TS28, RT-PCR); 1 more
- Tgfbr2: (TS28, northern) PMID:8119124; (TS24, immunohistochemistry) PMID:9879710
- Tgfbrap1: (TS28, RT-PCR) PMID:20961651
- Tgm2: (TS28, RT-PCR) PMID:15857675
- Th: (TS24, immunohistochemistry) PMID:23454479
- Tha1: (TS28, RT-PCR) PMID:15757516
- Thbd: (TS28, knock-in reporter) PMID:24194600
- Thbs1: (TS28, knock-in reporter) PMID:24194600
- Thbs4: (TS28, RT-PCR)
- Themis: (TS28, northern) PMID:19597498
- Thsd1: (TS28, northern) PMID:16455951; (TS28, RT-PCR) PMID:16455951; 1 more
- Thy1: (TS26, immunohistochemistry) PMID:18675571; (TS24, RNA in situ) PMID:15226823
- Tia1: (TS26, RNA in situ) PMID:8759725; (TS24, RNA in situ) PMID:8759725
- Tiam1: (TS28, RT-PCR) PMID:12466854
- Tie1: (TS28, northern) PMID:8395828
- Tigar: (TS28, RT-PCR) PMID:24013501
- Timm10b: (TS28, knock-in reporter) PMID:24194600
- Timm22: (TS28, knock-in reporter) PMID:24194600
- Timp1: (TS28, RT-PCR) PMID:11988080
- Timp2: (TS28, northern) PMID:9285822; (TS28, RT-PCR) PMID:11988080
- Timp3: (TS28, RT-PCR) PMID:11988080; (TS28, knock-in reporter) PMID:24194600
- Timp4: (TS28, RT-PCR) PMID:11988080
- Tiprl: (TS28, knock-in reporter) PMID:24194600
- Tk1: (TS28, northern) PMID:9052931
- Tkt: (TS28, RT-PCR)
- Tle3 (transducin-like enhancer of split 3): (TS24, RNA in situ) PMID:8989517
- Tlk1: (TS28, knock-in reporter) PMID:24194600
- Tlr2: (TS28, RT-PCR)
- Tm4sf4: (TS28, knock-in reporter) PMID:24194600
- Tm9sf2: (TS28, northern) PMID:12433684
- Tmco6: (TS28, knock-in reporter) PMID:24194600
- Tmed10: (TS28, knock-in reporter) PMID:24194600
- Tmem100: (TS27, knock-in reporter) PMID:25538155
- Tmem106b: (TS28, knock-in reporter) PMID:24194600
- Tmem119 (transmembrane protein 119): (TS28, knock-in reporter) PMID:24194600
- Tmem129: (TS28, knock-in reporter) PMID:24194600
- Tmem14c: (TS28, northern) PMID:25157825
- Tmem151b: (TS28, knock-in reporter) PMID:24194600
- Tmem158: (TS28, RT-PCR) PMID:16964279
- Tmem176b (transmembrane protein 176B): (TS28, northern) PMID:16814752
- Tmem184b: (TS28, knock-in reporter) PMID:24194600
- Tmem222: (TS28, knock-in reporter) PMID:24194600
- Tmem248: (TS28, knock-in reporter) PMID:24194600
- Tmem26: (TS28, RT-PCR) PMID:21980401
- Tmem50b: (TS28, RT-PCR) PMID:12466854
- Tmem51: (TS28, knock-in reporter) PMID:24194600
- Tmem79: (TS28, knock-in reporter) PMID:24194600
- Tmem86b: (TS28, knock-in reporter) PMID:24194600
- Tmpo: (TS28, RT-PCR)
- Tmprss13: (TS28, RT-PCR)
- Tmprss2: (TS28, RT-PCR) PMID:20152175
- Tmprss3: (TS28, RT-PCR) PMID:12393794
- Tmprss6: (TS28, RT-PCR) PMID:12744720
- Tmtc4: (TS28, knock-in reporter) PMID:24194600
- Tmx2: (TS28, knock-in reporter) PMID:24194600
- Tnc: (TS28, immunohistochemistry) PMID:7687262; (TS28, western) PMID:1717349; 7 more
- Tnf: (TS27, RT-PCR) PMID:8138038; (TS25, RT-PCR) PMID:9344502; 7 more
- Tnfaip2: (TS26, RNA in situ) PMID:8106408
- Tnfrsf11a: (TS28, RT-PCR) PMID:28336912
- Tnfrsf11b: (TS28, RT-PCR) PMID:28336912
- Tnfrsf13c: (TS28, northern) PMID:11509692
- Tnfrsf17: (TS28, knock-in reporter) PMID:24194600
- Tnfrsf1a: (TS28, knock-in reporter) PMID:24194600; (TS28, RT-PCR) PMID:8138038; 1 more
- Tnfrsf1b (tumor necrosis factor receptor superfamily, member 1b): (TS27, RT-PCR) PMID:8138038; (TS28, RT-PCR) PMID:8138038
- Tnfrsf23: (TS28, RT-PCR) PMID:12102730; (TS28, northern) PMID:12102730
- Tnfrsf26: (TS28, northern) PMID:12466268
- Tnfrsf8: (TS28, RT-PCR)
- Tnip1: (TS28, knock-in reporter) PMID:24194600
- Tnk1: (TS28, knock-in reporter) PMID:24194600
- Tnmd: (TS25, RNA in situ) PMID:11357195; (TS28, RT-PCR) PMID:11162640; 1 more
- Tnxb: (TS28, knock-in reporter) PMID:24194600
- Toe1: (TS28, knock-in reporter) PMID:24194600
- Tomm6: (TS27, RNA in situ) PMID:20932939; (TS28, knock-in reporter) PMID:24194600
- Top3a: (TS28, knock-in reporter) PMID:24194600
- Tor1a: (TS27, western) PMID:16364897
- Tor1aip1: (TS28, knock-in reporter) PMID:24194600
- Tox: (TS27, RNA in situ) PMID:20932939; (TS28, knock-in reporter) PMID:24194600; 1 more
- Tox4: (TS28, RNA in situ) PMID:20932939; (TS28, knock-in reporter) PMID:24194600
- Tpcn1: (TS28, knock-in reporter) PMID:24194600; (TS28, northern) PMID:19557428
- Tpcn2 (two pore segment channel 2): (TS28, knock-in reporter) PMID:24194600; (TS28, northern) PMID:19557428
- Tpp1: (TS28, RT-PCR)
- Tppp: (TS28, knock-in reporter) PMID:24194600
- Tprg1: (TS28, RT-PCR) PMID:18256694
- Tprg1l: (TS28, RT-PCR) PMID:18256694
- Tprn: (TS28, knock-in reporter) PMID:24194600
- Tpsab1: (TS28, RT-PCR); (TS28, RT-PCR) PMID:14583634
- Tpsb2: (TS28, RT-PCR) PMID:14583634
- Tra2b: (TS27, RNA in situ) PMID:16033648
- Trac: (TS28, RT-PCR); (TS28, RNase protection) PMID:9121464
- Traf3 (TNF receptor-associated factor 3): (TS28, northern) PMID:8660894
- Traf4: (TS24, RNA in situ) PMID:9507120
- Trappc10: (TS28, RT-PCR) PMID:12466854
- Trappc2: (TS28, knock-in reporter) PMID:24194600
- Trarg1: (TS28, RT-PCR) PMID:17689857
- Trbv14: (TS28, RT-PCR)
- Trdmt1: (TS28, northern) PMID:9425235; (TS28, RNase protection) PMID:9425235
- Trerf1: (TS28, northern) PMID:12556907
- Trgv5: (TS25, immunohistochemistry) PMID:22425250
- Trim11: (TS28, northern) PMID:18275850
- Trim13: (TS26, RT-PCR) PMID:25008915; (TS25, RNA in situ) PMID:15188451
- Trim39: (TS28, knock-in reporter) PMID:24194600
- Trim59: (TS28, knock-in reporter) PMID:24194600
- Trip13: (TS28, knock-in reporter) PMID:24194600
- Trip6: (TS28, northern) PMID:10826496; (TS24, RNA in situ) PMID:10826496
- Trmt112: (TS24, RNA in situ) PMID:22685353
- Trmt1l: (TS28, RT-PCR) PMID:17198746
- Trp53: (TS28, knock-in reporter) PMID:24194600; (TS28, immunohistochemistry) PMID:24013501; 6 more
- Trp63: (TS28, RT-PCR) PMID:18256694; (TS28, RT-PCR) PMID:9774969
- Trpc5: (TS28, knock-in reporter) PMID:24194600
- Trpc6: (TS28, knock-in reporter) PMID:24194600
- Trpm2: (TS28, RT-PCR) PMID:12466854
- Trpm5: (TS28, RT-PCR)
- Try4: (TS28, knock-in reporter) PMID:24194600
- Tsc2: (TS26, northern) PMID:8777431; (TS27, northern) PMID:8777431
- Tsg101: (TS28, RT-PCR)
- Tsil: (TS28, nuclease S1) PMID:8786139; (TS26, nuclease S1) PMID:8786139
- Tspan18: (TS28, knock-in reporter) PMID:24194600
- Tspan32: (TS28, northern) PMID:11396961; (TS28, RT-PCR) PMID:10950922
- Tspo: (TS28, RT-PCR) PMID:14630713
- Tspyl2 (TSPY-like 2): (TS24, immunohistochemistry) PMID:12619135
- Tst: (TS28, knock-in reporter) PMID:24194600
- Ttc3: (TS28, RT-PCR) PMID:12466854; (TS28, RT-PCR) PMID:9603993
- Ttc9: (TS28, western) PMID:22917536
- Tuba1a (tubulin, alpha 1A): (TS28, RT-PCR) PMID:18603407; (TS28, northern) PMID:3839797; 1 more
- Tuba1b: (TS28, northern) PMID:3839797; (TS27, northern) PMID:3839797
- Tubb2a: (TS28, northern) PMID:3839797; (TS28, RT-PCR); 1 more
- Tubb2b: (TS28, RT-PCR) PMID:26105993
- Tubb4a: (TS28, RT-PCR); (TS28, RT-PCR) PMID:18603407
- Tubb5: (TS28, RT-PCR) PMID:18603407; (TS28, RT-PCR); 2 more
- Tulp3: (TS28, knock-in reporter) PMID:24194600
- Twsg1: (TS25, RNA in situ) PMID:12665593; (TS28, RT-PCR)
- Txk: (TS24, RT-PCR) PMID:7829530; (TS28, northern) PMID:7542761; 3 more
- Txnip: (TS28, knock-in reporter) PMID:24194600
- Txnl1: (TS28, RNA in situ) PMID:16438969
- Tyms: (TS28, knock-in reporter) PMID:24194600
- U2af1: (TS28, RT-PCR) PMID:12466854
- Ubash3a: (TS28, RT-PCR) PMID:12466854; (TS28, knock-in reporter) PMID:24194600
- Ubd: (TS28, knock-in reporter) PMID:24194600
- Ube2b (ubiquitin-conjugating enzyme E2B): (TS28, knock-in reporter) PMID:24194600
- Ube2g2: (TS28, RT-PCR) PMID:12466854
- Ube2h: (TS28, RT-PCR)
- Ube2j1: (TS28, knock-in reporter) PMID:24194600
- Ube2l3: (TS28, northern) PMID:8901595
- Ube2m: (TS28, knock-in reporter) PMID:24194600
- Ube2o: (TS28, knock-in reporter) PMID:24194600
- Ube3c: (TS28, knock-in reporter) PMID:24194600
- Ubqln4: (TS28, northern) PMID:20940304; (TS28, western) PMID:20940304
- Ubxn2a: (TS28, knock-in reporter) PMID:24194600
- Uchl1: (TS28, RT-PCR)
- Uchl3 (ubiquitin carboxyl-terminal esterase L3 (ubiquitin thiolesterase)): (TS28, northern) PMID:10713173
- Ucp1: (TS28, knock-in reporter) PMID:24194600
- Umodl1: (TS28, RT-PCR) PMID:12466854
- Unc45b: (TS28, RT-PCR) PMID:12383505
- Uqcrq: (TS28, RT-PCR) PMID:16901643
- Urb1: (TS28, RT-PCR) PMID:12466854
- Ush1g: (TS28, RT-PCR) PMID:12588793
- Usp10: (TS28, RT-PCR)
- Usp16: (TS28, RT-PCR) PMID:12466854
- Usp17la: (TS28, RT-PCR)
- Usp25: (TS28, RT-PCR) PMID:12466854
- Usp3: (TS28, knock-in reporter) PMID:24194600
- Usp38: (TS28, knock-in reporter) PMID:24194600
- Usp42: (TS28, northern) PMID:16904385
- Usp48: (TS26, immunohistochemistry) PMID:25575566
- Usp8: (TS28, northern) PMID:11500497
- Utrn: (TS28, RT-PCR)
- Uts2: (TS28, knock-in reporter) PMID:24194600
- Vamp8: (TS28, knock-in reporter) PMID:24194600
- Vasp: (TS28, western) PMID:10069337
- Vav1 (vav guanine nucleotide exchange factor 1): (TS28, northern) PMID:8710375
- Vav2: (TS28, northern) PMID:8710375; (TS28, RT-PCR)
- Vcam1: (TS28, immunohistochemistry) PMID:17628549; (TS24, immunohistochemistry) PMID:17628549; 1 more
- Vcl: (TS28, RT-PCR); (TS28, western) PMID:12133899
- Vdac1: (TS28, western) PMID:19646951
- Vdr: (TS27, RNA in situ) PMID:20932939; (TS28, RNA in situ) PMID:20932939; 1 more
- Vegfa: (TS28, RT-PCR)
- Vegfb: (TS28, RT-PCR)
- Vegfd: (TS28, RNA in situ) PMID:10208880
- Veph1 (ventricular zone expressed PH domain-containing 1): (TS28, RT-PCR) PMID:15388229
- Vezf1: (TS28, northern) PMID:9986727
- Vim (vimentin): (TS28, immunohistochemistry) PMID:23499552
- Vopp1: (TS28, knock-in reporter) PMID:24194600
- Vps13d: (TS28, knock-in reporter) PMID:24194600
- Vps26a: (TS28, northern) PMID:1638986
- Vps26c (VPS26 endosomal protein sorting factor C): (TS28, RT-PCR) PMID:12466854
- Vps35: (TS28, RT-PCR)
- Vps39: (TS28, knock-in reporter) PMID:24194600; (TS28, RT-PCR) PMID:20961651
- Vps52: (TS28, RT-PCR) PMID:15112104
- Vps9d1 (VPS9 domain containing 1): (TS28, knock-in reporter) PMID:24194600
- Vrk1: (TS28, RT-PCR) PMID:12782311; (TS25, RT-PCR) PMID:12782311; 1 more
- Vrk2: (TS28, RT-PCR) PMID:12782311; (TS24, RT-PCR) PMID:12782311; 1 more
- Vrk3: (TS25, RT-PCR) PMID:12782311; (TS28, RT-PCR) PMID:12782311; 1 more
- Vsir: (TS28, immunohistochemistry) PMID:21768399
- Vtcn1: (TS28, RT-PCR) PMID:12920180
- Vti1a: (TS28, knock-in reporter) PMID:24194600
- Vwc2: (TS28, RT-PCR) PMID:17400546; (TS28, RT-PCR) PMID:19852960
- Vwc2l: (TS28, RT-PCR) PMID:19852960
- Wbp1l: (TS28, knock-in reporter) PMID:24194600
- Wdhd1: (TS28, RT-PCR) PMID:33716172
- Wdr12 (WD repeat domain 12): (TS28, northern) PMID:11827460; (TS28, knock-in reporter) PMID:24194600; 1 more
- Wdr19: (TS28, northern) PMID:12906858
- Wdr4: (TS28, RT-PCR) PMID:10950928; (TS28, RT-PCR) PMID:12466854
- Wdr46: (TS28, RT-PCR) PMID:15112104
- Wdr5: (TS28, northern) PMID:11551928
- Whamm: (TS28, knock-in reporter) PMID:24194600
- Whrn (whirlin): (TS24, RNA in situ) PMID:16434480
- Wnk1: (TS28, RNA in situ) PMID:23451271; (TS27, RNA in situ) PMID:23451271
- Wnt1: (TS28, RT-PCR)
- Wnt10a (WNT family member 10A): (TS28, northern) PMID:8875992
- Wnt10b: (TS28, northern) PMID:8875992
- Wnt11: (TS28, RT-PCR)
- Wnt3: (TS28, RT-PCR)
- Wnt5a: (TS28, RT-PCR)
- Wnt5b: (TS24, RNA in situ) PMID:15226823; (TS28, RT-PCR)
- Wt1: (TS28, northern) PMID:1671709
- Wtap (WT1 associating protein): (TS28, RT-PCR) PMID:11001926
- Wtip: (TS28, knock-in reporter) PMID:24194600
- Wwox (WW domain-containing oxidoreductase): (TS28, western) PMID:17360458
- Xbp1: (TS26, northern) PMID:7693055
- Xcr1: (TS28, RT-PCR)
- Xiap: (TS28, RT-PCR)
- Xlr: (TS25, western) PMID:12390899
- Xlr5c (X-linked lymphocyte-regulated 5C): (TS28, RT-PCR) PMID:8828036
- Xpnpep3: (TS28, knock-in reporter) PMID:24194600
- Xrcc1: (TS28, RT-PCR)
- Ybx1: (TS28, western) PMID:16954378
- Ylpm1 (YLP motif containing 1): (TS28, knock-in reporter) PMID:24194600
- Ypel1: (TS28, knock-in reporter) PMID:24194600
- Ypel3: (TS28, knock-in reporter) PMID:24194600
- Ywhab (tyrosine 3-monooxygenase/tryptophan 5-monooxygenase activation protein, beta polypeptide): (TS24, RNA in situ) PMID:15226823
- Ywhah: (TS28, RT-PCR)
- Ywhaq: (TS28, RT-PCR)
- Ywhaz: (TS28, RT-PCR)
- Yy1 (YY1 transcription factor): (TS24, RT-PCR) PMID:19638226; (TS28, RT-PCR) PMID:19638226
- Yy2: (TS24, RT-PCR) PMID:19638226; (TS28, RT-PCR) PMID:19638226
- Zap70: (TS27, northern) PMID:7553892; (TS26, northern) PMID:7553892; 2 more
- Zbed4: (TS28, northern) PMID:21850176; (TS28, knock-in reporter) PMID:24194600
- Zbtb16: (TS24, RNA in situ) PMID:7623123; (TS28, RT-PCR) PMID:8541544
- Zbtb22: (TS28, RT-PCR) PMID:15112104
- Zbtb4: (TS28, knock-in reporter) PMID:24194600
- Zbtb43 (zinc finger and BTB domain containing 43): (TS28, knock-in reporter) PMID:24194600
- Zbtb5: (TS28, knock-in reporter) PMID:24194600
- Zbtb7a: (TS28, western) PMID:15662416; (TS27, RNA in situ) PMID:20932939
- Zcwpw1: (TS28, RT-PCR) PMID:31453335
- Zdbf2 (zinc finger, DBF-type containing 2): (TS27, RT-PCR) PMID:24589776
- Zdhhc24: (TS28, knock-in reporter) PMID:24194600
- Zeb1: (TS26, immunohistochemistry) PMID:9126927; (TS28, northern) PMID:10567582; 1 more
- Zeb2: (TS24, RNA in situ) PMID:15006694; (TS25, RNA in situ) PMID:15006694
- Zfhx4: (TS28, RT-PCR) PMID:10873665
- Zfp1 (zinc finger protein 1): (TS28, northern) PMID:2574853
- Zfp101: (TS28, RT-PCR) PMID:15112104
- Zfp106 (zinc finger protein 106): (TS28, RT-PCR) PMID:27418600; (TS28, northern) PMID:27418600
- Zfp13: (TS28, northern) PMID:2452975
- Zfp14 (zinc finger protein 14): (TS28, knock-in reporter) PMID:24194600
- Zfp148: (TS28, RT-PCR) PMID:31455666
- Zfp157: (TS24, knock-in reporter) PMID:23315963
- Zfp185: (TS28, RT-PCR) PMID:8828036; (TS28, northern) PMID:8828036
- Zfp207: (TS28, knock-in reporter) PMID:24194600
- Zfp219: (TS28, western) PMID:36076959; (TS28, RT-PCR) PMID:36076959
- Zfp275: (TS28, RT-PCR) PMID:8828036
- Zfp281: (TS28, western) PMID:31455666; (TS28, RT-PCR) PMID:31455666
- Zfp346: (TS28, knock-in reporter) PMID:24194600
- Zfp354c: (TS27, northern) PMID:12070276; (TS25, northern) PMID:12070276; 1 more
- Zfp36: (TS28, RT-PCR); (TS28, northern) PMID:1699942
- Zfp367: (TS28, RT-PCR) PMID:15344908
- Zfp36l1: (TS28, RT-PCR)
- Zfp36l2: (TS28, northern) PMID:19633199
- Zfp385a: (TS28, northern) PMID:10585558
- Zfp414: (TS28, RT-PCR) PMID:15112104
- Zfp422: (TS27, northern) PMID:12952191; (TS28, northern) PMID:12952191; 1 more
- Zfp462: (TS28, western) PMID:17353115
- Zfp60: (TS28, knock-in reporter) PMID:24194600
- Zfp609: (TS28, knock-in reporter) PMID:24194600
- Zfp64: (TS28, RT-PCR) PMID:18430783
- Zfp768: (TS28, western) PMID:40133474
- Zfp81: (TS28, RT-PCR) PMID:15112104
- Zfp871: (TS28, knock-in reporter) PMID:24194600
- Zfp90: (TS28, RT-PCR) PMID:7576184; (TS28, northern) PMID:7576184
- Zfp92 (zinc finger protein 92): (TS28, RT-PCR) PMID:8828036
- Zfp932: (TS28, RT-PCR) PMID:21177534
- Zfp961 (zinc finger protein 961): (TS28, knock-in reporter) PMID:24194600
- Zfyve21: (TS28, knock-in reporter) PMID:24194600
- Zhx1 (zinc fingers and homeoboxes 1): (TS27, RNA in situ) PMID:20932939; (TS28, RNA in situ) PMID:20932939
- Zhx3: (TS28, knock-in reporter) PMID:24194600
- Zic2: (TS28, RT-PCR)
- Zmiz2: (TS28, knock-in reporter) PMID:24194600
- Znhit2: (TS25, RNA in situ) PMID:10602999
- Zrsr2: (TS28, RT-PCR)
- Zwilch: (TS28, knock-in reporter) PMID:24194600
- Zyx: (TS27, RNA in situ) PMID:20932939; (TS28, RNA in situ) PMID:20932939
- Zzef1: (TS28, knock-in reporter) PMID:24194600

Further genes annotated to more specific terms (27):
- Atp11a (ATPase, class VI, type 11A)
- Cldn4 (claudin 4)
- Cldn7 (claudin 7)
- Clptm1 (cleft lip and palate associated transmembrane protein 1)
- Cmklr1 (chemerin chemokine-like receptor 1)
- D17H6S56E-5 (DNA segment, Chr 17, human D6S56E 5)
- Dgcr8 (DGCR8, microprocessor complex subunit)
- Dtx3l (deltex 3-like, E3 ubiquitin ligase)
- Enpep (glutamyl aminopeptidase)
- Fblim1 (filamin binding LIM protein 1)
- Foxf1 (forkhead box F1)
- Foxn4 (forkhead box N4)
- Meis2 (Meis homeobox 2)
- Meis3 (Meis homeobox 3)
- Mrc1 (mannose receptor, C type 1)
- Mxd1 (MAX dimerization protein 1)
- Mxd3 (Max dimerization protein 3)
- Mxd4 (Max dimerization protein 4)
- Nbn (nibrin)
- Pbx3 (pre B cell leukemia homeobox 3)
- Pde11a (phosphodiesterase 11A)
- Pde2a (phosphodiesterase 2A, cGMP-stimulated)
- Phf21a (PHD finger protein 21A)
- Rnaseh2a (ribonuclease H2, large subunit)
- Rnaseh2b (ribonuclease H2, subunit B)
- Rnaseh2c (ribonuclease H2, subunit C)
- Tal1 (T cell acute lymphocytic leukemia 1)
